Transcription factor: ZNF681 (zinc finger protein 681)
Species: Homo sapiens
Database: ChEA3 tissue library, other lower GI
Content: genes co-expressed with the factor in samples of this tissue

Co-expressed genes (300):
SENP7, ZNF431, NAA15, GPALPP1, ARID4B, ZNF100, U2SURP, ZNF432, PPM1K, ZNF257, TYW5, NEMF, TRIM13, CEP57L1, KRR1, ZFP37, FCF1, SMC5, ALG11, ZNF714, CEP97, FBXO22, AL356053.1, C5orf24, CEP290,
HMGB1, OTUD6B, ESCO1, ZFP30, FRA10AC1, ZNF430, DNAJC24, CCAR1, SANBR, RDX, RBM41, ZNF626, SEPTIN14, ZNF595, RGS17, CEP83, SCAF11, ZNF546, PM20D2, ZNF559, RBM25, ARID4A, RPAP3, ATAD5, ZFP82,
THAP5, GLMN, ZNF253, MTBP, BDP1, ZNF302, ODF2L, ZNF43, HNRNPDL, SRSF11, MDM2, SIKE1, CEP162, SREK1, FZD3, THOC2, TAF1D, VRK2, THAP6, ESF1, FBXO45, UTP15, ANKRD26, TMEM68, RSF1,
IFT81, ANKRD49, METTL14, CNOT7, PPIG, GPR137C, DNAL1, TAF1B, RP11-313J2.1, FGF12, KIF3A, RBM39, SNRNP48, SRSF12, DTWD2, ZNF799, ZNF675, XIAP, ZNF708, ZNF616, ZNF826P, CTD-2561J22.2, EXOC1, MPV17L, TRMT9B,
TMEM67, ZNF197, RSBN1, CRPPA, EXOSC3, SRFBP1, ZNHIT6, RBMX, CLHC1, RPGR, PPIL3, ARGLU1, RP11-762H8.2, MRE11, CTDSPL2, PHF6, ARL6, ZNF732, LLPH, IFT80, GSTCD, GEN1, AEBP2, MTA3, CCDC66,
TCEA1, ZNF99, ZNF136, ZNF568, ZNF501, ZNF426, ZNF419, RP11-64D22.1, RFTN2, ZNF793, PPP1R9A, DNM1L, ANKDD1A, DDX59, METTL8, ZNF175, PHIP, CEP135, ANKRA2, ZNF570, ZNF138, BLOC1S5, DENR, LYRM7, NAA16,
USP16, DNTTIP2, ZNF429, RP11-255H23.2, SCML2, ZBED8, ARB2A, IFT25, DNAI4, SMIM14, ZNF397, AC008914.1, FUT9, MTREX, POLE2, PRPF40A, GABRB3, KLLN, AKAP5, ZNF682, GTPBP10, TSLIG2, STAU2, ZNF268, TCERG1,
GTF2H2, AGBL3, CCDC110, MIGA1, KIAA1958, TENT4B, IFT56, ZNF737, ZNF85, ZNF680, AASDH, SCAI, NUCKS1, BNIP3P17, ZNF461, ICA1L, PNISR, HOOK3, CARF, PEX13, SPATA2P1, TSGA10, EFCAB7, LIMS1, FANCB,
ZNF726, DCDC2, SLC68A2P, ZNF730, ZNF391, UACA, SLC25A30, ZCCHC4, AC074141.3, MIS18BP1, RP11-611L7.2, ANKRD12, FOXD4L5, SLTM, PRP4K, RNF180, SUV39H2, TMEM167B, ZNF492, UTP23, EIF4E, CCNT2, RP11-478C6.6, MT-ATP8, ZNF486,
ZC2HC1A, ZNF615, GABPB2, USP8, TRIM59, NUP62CL, LRGUK, TIMM9P2, CHORDC1, RP1-7G5.5, TAF13, ORC2, ZNF678, HAUS3, TAFA2, DGKE, TRA2A, DSCC1, IFT88, SET, RFX3, FBXO5, GPATCH2, EMC2, NUP42,
RNPC3, RBBP4, ZNF92, IFT74, MROH9, NPHP3, ZMAT1, ING3, DHX40, BCLAF1, RP11-724O16.1, AMER2, DBT, CUL5, ZNF763, LRRC34, B3GALNT1, BNIP3P39, ZFP14, ZFYVE16, PAFAH1B2, UFL1, ZDHHC13, ZNF667, ZNF117,
SCLT1, HFM1, RP11-678L1.1, ZNF506, MYBL1, CCDC121, KIF14, UBE2W, PRKAA2, MYEF2, PARP11, AGO3, ZNF606, ZNF658B, DPY19L1P1, CEP85L, PPIL4, TAS2R10, PIGW, KLHL14, MRPL42, KCTD6, CCDC39, ODR4, RP11-210N13.1
